Organism: Macaca mulatta
Source: Gene Ontology annotations
Aspect: biological process
Evidence codes: IBA biological aspect of ancestor; IEA electronic annotation; ISS sequence or structural similarity

Genes annotated directly (2):
- CCL3 (chemokine (C-C motif) ligand 3): involved in, ISS
- LGALS3 (galectin 3): involved in, IBA; IEA

Genes annotated directly: involved in, IEA (13):
- MSMP (microseminoprotein, prostate associated)
- GPR35 (G protein-coupled receptor 35)
- CALCA (calcitonin related polypeptide alpha)
- CCR1 (C-C motif chemokine receptor 1)
- ANXA1 (annexin A1)
- TNFSF11 (TNF superfamily member 11)
- PDGFB (platelet derived growth factor subunit B)
- PF4 (platelet factor 4)
- PTPRO (protein tyrosine phosphatase receptor type O)
- CCL26 (C-C motif chemokine ligand 26)
- CXCL17 (C-X-C motif chemokine ligand 17)
- FLT1 (fms related receptor tyrosine kinase 1)
- CTSG (cathepsin G)

GO term: monocyte chemotaxis
The movement of a monocyte in response to an external stimulus.
Identifier: GO:0002548
Parent terms: is a leukocyte chemotaxis; is a mononuclear cell migration; is a myeloid leukocyte migration
